# nonamyloidogenic

Organism: Homo sapiens
Source: Harmonizome dataset GeneRIF Biological Term Annotations
Set type: biological term
Association: gene-biological term associations from literature-supported statements describing functions of genes
Measurement: association by literature curation

Genes (13):
- APBB1 (amyloid beta precursor protein binding family B member 1)
- APP (amyloid beta precursor protein)
- B2M (beta-2-microglobulin)
- BACE1 (beta-secretase 1)
- CHRNA7 (cholinergic receptor nicotinic alpha 7 subunit)
- GGA1 (golgi associated, gamma adaptin ear containing, ARF binding protein 1)
- GRM3 (glutamate metabotropic receptor 3)
- GSK3B (glycogen synthase kinase 3 beta)
- HTR4 (5-hydroxytryptamine receptor 4)
- IAPP (islet amyloid polypeptide)
- MMP9 (matrix metallopeptidase 9)
- NPC1 (NPC intracellular cholesterol transporter 1)
- PPARGC1A (PPARG coactivator 1 alpha)
